Valine, leucine and isoleucine degradation
Saccharomyces cerevisiae, YeastEnrichr library KEGG 2019

Set type: genes taking part in a curated pathway

Genes (13):
ALD4, ALD5, ALD6, BAT1, BAT2, EHD3, ERG10, ERG13, HFD1, IRC15, LPD1, POT1, UGA1
